Gene set: TRIM33
Species: Homo sapiens
Database: Harmonizome dataset Pathway Commons Protein-Protein Interactions
Description: tripartite motif containing 33. The protein encoded by this gene is thought to be a transcriptional corepressor. However, molecules that interact with this protein have not yet been identified. The protein is a member of the tripartite motif family. This motif includes three zinc-binding domains, a RING, a B-box type 1 and a B-box type 2, and a coiled-coil region. Three alternatively spliced transcript variants for this gene have been described, however, the full-length nature of one variant has not been determined. [provided by RefSeq, Jul 2008] (NCBI Entrez Gene Database, 51592)
Link: http://www.ncbi.nlm.nih.gov/gene/51592
Set type: interacting protein
Association: protein-protein associations from low-throughput or high-throughput protein-protein interaction data
Measurement: association by data aggregation

Genes (412):
PRPF31, MSH6, HSD17B4, FLYWCH1, CSNK1A1, CAMSAP2, RUNX1T1, GSK3B, SNRNP35, ALB, MAP7D2, APC, LONP2, SSBP1, XRCC6, ARCN1, CFB, SF3B2, SACK1D, CFH, RPS11, CDK17, MATR3, SUMO1, GFAP,
TP53, KIRREL1, CBX8, SMARCB1, RPL30, CDC23, HSBP1, YEATS4, KNG1, CDC27, EPAS1, MYC, PBRM1, TFCP2, CBX1, CBX5, FIS1, DYNLL2, EIF4G2, A2M, TCF20, CLASP2, NUP50, C6, LYL1,
CTNNA1, SAP30, MZT2B, SF3A1, ACTR1A, TXN, SRP19, AXIN1, NEFM, RAE1, APOA2, CELF1, PLS3, ANAPC5, VAT1, STIP1, BUB1B, CDH1, BBS9, MAZ, CDC14A, MSANTD4, PTBP3, SNAP29, CSE1L,
CDC42, LDHB, CCNA2, HIRA, HOXC8, GNL3L, IGHG2, TNPO2, UNC45A, SEC24B, GTSE1, CELF2, TCF12, MAX, H4C6, ITIH4, CCDC59, SH3GL1, LSM14A, MSX1, CUL3, SERPIND1, XIRP1, PUF60, HMMR,
C1R, RPL38, HMGB1, TRIM24, ULK1, E2F1, HLTF, BCL7C, GCN1, OPTN, PRMT1, SSBP4, ANXA2, PON1, TAF1, BET1, CDC16, ESS2, H1-4, CBX3, SERPINE1, SUGP2, PPIH, COX5B, CFL1,
ENKD1, SEPTIN9, SRI, ANAPC10, WDR41, DNAJC9, SEC16A, LUM, UBE2D3, PROS1, RPL35A, SMARCA4, SCN3A, C1orf35, C4A, HOXC9, SMAD2, ALYREF, RAN, CDC20, FN1, GATAD2A, CEP55, F2, SACS,
HRG, BCAS2, APOC2, HOXB9, ITIH1, OGT, SKIL, TEX15, PCMTD2, PLK1, C1S, MYBBP1A, RBM39, RAB8B, BAZ1B, APOC3, TUBA1C, SNRPA, CD5L, AHSG, C4BPB, RBFOX2, WDR48, MKI67, THOC2,
CDK9, RUVBL1, ASPM, TCF3, YIPF1, PRC1, TUBB, GRIA4, SNRPE, CROCC, EPYC, SRRM1, ANAPC4, CLASP1, POLR2A, PDCD7, OTUD4, FLII, SPTLC2, RAB23, CUL2, HNRNPA1, HIKESHI, RNPC3, UPF1,
RRP36, FIP1L1, PTBP1, ATG13, SUPT16H, RPS28, RAB10, UBC, SUMO3, PLG, SF3B1, IQCB1, CSNK1D, SMAD3, TAL1, ABL1, NACA, FGB, CHAF1A, MARK2, HDAC1, C9, SNRNP48, ELAVL1, SAA2,
MYL12A, TCF4, NARF, RPS7, NFS1, SETX, LAGE3, TF, CNOT12, SOX2, TMED10, MYH2, MYL6, MED30, RABAC1, NOL8, FRG1, XPO5, FAM110B, SKA3, UBE2I, PDCD6, BACH1, RB1CC1, ARHGEF2,
KLHL40, FYTTD1, LARS1, CAMSAP3, ARL1, CBFA2T2, PHF5A, APOC1, DNAJA2, TERF2, XPC, DIAPH3, MED8, MAP4, HEY1, MAP2, APOM, ERI2, RPS10, YKT6, TIMM44, PRPF3, LSM2, NUP155, SMAD4,
TIA1, SHBG, CRYAB, ACTL6A, TMPO, VPS33B, APOE, ZBTB1, SSRP1, RUNX1, ZNF768, H3C2, CLU, LRRFIP2, RPS4X, ASF1A, ANAPC7, KIAA0753, SEM1, COA5, COL1A1, PPIL1, SUMO2, ITIH2, FGA,
RBM14, YAF2, RALY, BANF1, HNRNPH1, PLEC, UPF2, RPS14, IQGAP3, CP, MYH10, CHD1L, TNRC6C, AIMP2, CSNK1E, MBD3, TMEM33, WASHC3, TTR, COL6A6, RAC3, RCBTB1, BAZ2A, VIPAS39, PRPF19,
CPSF6, RPS19BP1, SAA4, CBFA2T3, CCDC77, NCOR1, SMARCA5, TAF15, TARDBP, FGG, HSPB1, GSTP1, SSBP3, CDK2, RPS27, CAD, H1-3, PUM1, SMARCE1, CHD4, HNRNPF, LDB1, LBP, TDP1, TOPBP1,
SF3B5, HOXA9, ZMAT5, CTNNB1, TMTC2, MDM2, AP3B1, DAZAP1, TUBA1A, RBM4, HERC1, SMCR8, ASH2L, A1BG, HDAC2, CTPS1, C3, PCM1, HNRNPUL1, SNX3, TRIM28, RPL11, HSPA1B, APOA4, IPO5,
PIMREG, LENG1, APOA1, GC, RSF1, MAGOH, SACK1H, YWHAH, MARCKS, TENT4A, SERPINA1, RBMS1, SMARCA2, IER3IP1, DES, XRCC5, CDC42EP1, HSP90AA1, ANAPC1, C4BPA, KLF16, CCNT1, TNPO1, ARL8B, PTBP2,
ARHGEF17, VTN, XPO1, SSBP2, RAB1A, ADGRV1, RER1, GIPC1, RPRD1A, TRIP11, AMBP, TRIM21
